nuclear-transcribed mrna catabolic process, exonucleolytic
Homo sapiens, Harmonizome dataset GO Biological Process Annotations 2015

The chemical reactions and pathways resulting in the breakdown of the transcript body of a nuclear-transcribed mRNA that occurs when the ends are not protected by the 5'-cap or the 3'-poly(A) tail. (Gene Ontology, GO_0000291)

Link: http://amigo.geneontology.org/amigo/term/GO:0000291
Set type: biological process

Genes (31):
POLR2G LSM1 DCP2 DCP1B LSM6 DIS3 XRN1 EXOSC7 DIS3L2 EDC3 EXOSC9 EXOSC5 EXOSC1 CNOT6 LSM4 EXOSC8 LSM7 LSM3 EXOSC3 EXOSC4 LSM2 DCP1A PATL1 EXOSC2 DDX6
CNOT7 LSM5 CNOT8 DCPS EDC4 EXOSC6
